GO term: intracellular protein transport
Species: Schizosaccharomyces pombe
Database: Gene Ontology annotations
Description: The directed movement of proteins in a cell, including the movement of proteins between specific compartments or structures within a cell, such as organelles of a eukaryotic cell.
Identifier: GO:0006886
Parent terms: is a protein transport; is a intracellular transport; part of intracellular protein localization
Child terms with annotated genes: protein import into nucleus (42); protein export from nucleus (12); protein targeting to vacuole (20); protein transport to vacuole involved in ubiquitin-dependent protein catabolic process via the multivesicular body sorting pathway (17); protein import into peroxisome membrane (3); intracellular protein transmembrane transport (48); protein transport along microtubule (16); endosome to plasma membrane protein transport (7); alpha helical protein insertion into mitochondrial outer membrane (3); beta barrel protein insertion into mitochondrial outer membrane (11)
Aspect: biological process
Evidence codes: IBA biological aspect of ancestor; IEA electronic annotation; NAS non-traceable author statement

Genes annotated directly (4):
- tim17 (TIM23 translocase complex subunit Tim17): involved in, NAS PMID:20116361
- tim21 (TIM23 translocase complex subunit Tim21): involved in, NAS PMID:20116361
- tim23 (TIM23 translocase complex subunit Tim23): involved in, NAS PMID:20116361
- tim50 (TIM23 translocase complex subunit Tim50): involved in, NAS PMID:20116361

Genes annotated directly: involved in, IEA (53):
SPOM_SPAC16A10.03C, ypt71, gga22, vps11, tom20, apm1, vps16, sfb3, mtr10, dot2, apl5, kap95, aps3, vti1, apl3, sec15, sec231, aps2, kap109, sec2302, pep3, clc1, apl1, vps41, nmd5,
gga21, apl6, cop1, kap113, kap123, SPOM_SPAC9E9.04, apl2, uso1, chc1, sec21, tom22, apm4, cog3, sst6, apm3, apl4, kap114, sec26, vam6, sbh1, crm1, sar1, sec24, ypt7, sec27,
sss1, srp101, vps28

Genes annotated directly: involved in, IBA (25):
arf1 arf6 atg20 emp24 erp2 erp5 erv25 fsv1 pep12 ret3 ryh1 sec1 sed5 sly1 snx41 srp102 tbc13 tlg1 tlg2 ubx4 vps33 vps45 vsl1 ypt1 ypt5

Genes annotated directly: involved in, IEA; IBA (4):
vps26 ric1 psy1 sec17

Complexes and other annotated entities (1):
- Mitochondrial inner membrane pre-sequence translocase complex: involved in, NAS PMID:20116361

Further genes annotated to more specific terms (140):
- sbp1 (Ran GTPase-binding protein Sbp1)
- bro1 (vacuolar protein-sorting protein)
- tim16 (TIM23 translocase complex subunit Tim16)
- nbr1 (protein Nbr1)
- gpn2 (GTPase Gpn2)
- vps15 (serine/threonine protein kinase Vps15)
- SPOM_SPAC4H3.01 (DNAJ domain-containing protein type Caj1/Djp1)
- pom152 (nucleoporin, transmembrane ring glycoprotein subunit Pom152)
- nup131 (nucleoporin, WD repeat Nup131)
- pas4 (peroxin pas4)
- mdm10 (Mdm10/Mdm12/Mmm1 complex subunit Mdm10)
- nup97 (nuclear pore complex component nup97)
- tim14 (TIM23 translocase complex subunit Tim14)
- imp1 (importin alpha family nuclear import signal receptor adaptor Imp1)
- did4 (ESCRT-III subunit protein DID4)
- tom6 (uncharacterized protein)
- tom7 (mitochondrial TOM complex subunit Tom7)
- vps24 (ESCRT-III subunit protein VPS24)
- srp14 (signal recognition particle subunit Srp14)
- pkl1 (kinesin-14 family minus-end directed microtubule motor Pkl1)
- vps32 (ESCRT-III subunit protein Vps32)
- ptr1 (E3 ubiquitin-protein ligase)
- rtp1 (RNA polymerase II nuclear import protein Rtp1)
- nup44 (FG-nucleoporin Nup44)
- vps8 (WD repeat-containing protein Vps8)
- sec61 (translocon alpha subunit Sec61)
- sec13 (GATOR2-SEACAT complex/COPII-coated vesicle component/nuclear pore outer ring WD repeat protein Sec13)
- nup132 (nucleoporin, WD repeat Nup132)
- syo2 (ARM-like repeat-containing protein)
- nup60 (nucleoporin Nup60)
- SPOM_SPBC3E7.11C (DNAJ domain-containing protein type Caj1/Djp1)
- dad5 (DASH complex subunit Dad5)
- tim15 (TIM23 translocase complex subunit Tim15)
- sil1 (protein Sil1)
- pam17 (TIM23 translocase complex-associated motor subunit Pam17)
- klp6 (kinesin-8 family plus-end directed microtubule motor Klp6)
- tim44 (TIM23 translocase complex subunit Tim44)
- iwr1 (RNA polymerase II nuclear import protein Iwr1)
- sal3 (karyopherin/importin beta family nuclear import signal receptor Sal3)
- msn5 (karyopherin)
- spc34 (DASH complex subunit Spc34)
- tom70 (TOM complex subunit Tom70)
- ubc13 (ubiquitin-conjugating enzyme Ubc13)
- spi1 (Ran GTPase Spi1)
- SPOM_SPAC23D3.13C (guanyl-nucleotide exchange factor)
- dad2 (DASH complex subunit Dad2)
- aut12 (autophagy associated protein Aut12)
- nup124 (nucleoporin Nup124)
- ubc16 (ubiquitin conjugating enzyme Ubc16)
- mog1 (Ran GTPase-binding protein Mog1)
- opi10 (hikeshi family nuclear import carrier Opi10)
- ear1 (SPRY domain membrane protein, specificity factor required for ubiquitination Ear1)
- nup82 (linker nucleoporin Nup82)
- sam50 (sorting and assembly machinery complex subunit Sam50)
- hse1 (ESCRT-0 subunit protein HSE1)
- vps36 (ESCRT-II subunit protein VPS36)
- vps20 (ESCRT-III subunit protein VPS20)
- dam1 (DASH complex subunit Dam1)
- hba1 (Ran GTPase-binding protein Hba1)
- sac32 (nuclear export factor)
- alp14 (microtubule polymerase alp14)
- pex14 (protein Pex14)
- nup146 (nucleoporin, WD repeat Nup146)
- srp54 (RNA-binding signal recognition particle subunit Srp54)
- pex7 (peroxin-7)
- nup61 (nucleoporin Nup61)
- nup107 (nucleoporin Nup107)
- sec6102 (translocon subunit Sec61-like protein)
- ssc1 (chaperone Ssc1)
- lap2 (aminopeptidase Lap2)
- hsp10 (protein Hsp10)
- ste24 (zinc metalloprotease Ste24)
- nxt2 (nuclear import protein Nxt2)
- pex19 (protein Pex19)
- nup120 (nucleoporin, WD repeat Nup120)
- sec66 (translocation subcomplex subunit Sec66)
- tom5 (TOM complex subunit Tom5)
- SPOM_SPAC57A7.15C (uncharacterized protein)
- sst2 (AMSH-like ubiquitin-specific protease)
- cut15 (karyopherin alpha Cut15)
- pex16 (Pex16 family peroxisome import protein)
- fet5 (GTPase Fet5)
- tom40 (TOM complex subunit Tom40)
- dad1 (DASH complex subunit Dad1)
- nup189 (nucleoporin Nup98 and Nup96)
- mtx2 (metaxin 1)
- nsp1 (nucleoporin Nsp1)
- rna1 (GTPase-activating protein Rna1)
- SPOM_SPCC613.08 (cyclin-dependent kinase regulator)
- nup211 (nucleoporin nup211)
- mim1 (MIM complex subunit Mim1)
- pub1 (HECT-type ubiquitin-protein ligase E3 Pub1)
- pex13 (peroxin 13)
- tre1 (Transferrin receptor-like protease Tre1)
- vps10 (vacuolar protein sorting receptor vps10)
- pex5 (peroxisomal targeting signal receptor Pex5)
- npp106 (nucleoporin Npp106)
- ypt3 (Rab11 family GTPase Ypt3)
- nup184 (nucleoporin Nup184)
- pex8 (protein Pex8)
- vps4 (AAA family ATPase Vps4)
- pub2 (HECT-type ubiquitin-protein ligase E3 Pub2)
- tim9 (Tim9-Tim10 complex subunit Tim9)
- mtx1 (metaxin 1)
- vps25 (ESCRT-II subunit protein VPS25)
- alp7 (kinetochore-associated protein Alp7)
- pex12 (ubiquitin-protein ligase E3)
- ist1 (MVB sorting pathway protein)
- kap104 (karyopherin/importin beta family nuclear import signal receptor Kap104)
- tim10 (Tim9-Tim10 complex subunit Tim10)
- tea2 (kinesin family plus-end directed microtubule motor Tea2)
- vps35 (retromer complex subunit Vps35)
- kap111 (karyopherin Kap111)
- dad3 (DASH complex subunit Dad3)
- dad4 (DASH complex subunit Dad4)
- sec74 (guanyl-nucleotide exchange factor Sec74)
- nup40 (nucleoporin Nup40)
- mvp1 (sorting nexin Mvp1)
- mcp60 (protein Mcp60)
- sst4 (ESCRT 0 complex subunit sst4)
- mge1 (GrpE domain-containing chaperone mge1)
- ask1 (DASH complex subunit Ask1)
- klp5 (kinesin-8 family plus-end directed microtubule motor Klp5)
- pex1 (AAA family ATPase Pex1)
- vas2 (AP-1 complex subunit sigma)
- SPOM_SPCC16C4.04 (uncharacterized protein)
- pub3 (HECT-type ubiquitin-protein ligase Pub3)
- ape2 (aminopeptidase Ape2)
- xdj1 (DNAJ protein Xdj1)
- duo1 (DASH complex subunit Duo1)
- nup155 (nucleoporin, WD repeat Nup155)
- pex3 (peroxin-3 peroxisome import protein)
- spc19 (DASH complex subunit Spc19)
- nup85 (nucleoporin Nup85)
- pex6 (peroxin-6)
- mgr2 (protein Mgr2)
- SPOM_SPBC1271.05C (zf-AN1 type zinc finger protein, involved in ER membrane translocation)
- sac3 (nuclear export factor sac3)
- sec62 (translocation subcomplex subunit Sec62)
- mim2 (protein mim2)
